Organism: Homo sapiens
Source: Harmonizome dataset HMDB Metabolites of Enzymes
Set type: metabolite
Association: protein-metabolite associations by manual literature curation
Measurement: association by literature curation

Genes (34):
APOA1, APOA4, APOA5, APOB, APOC3, APOE, CD36, CEL, CES1, CETP, CPT1A, CPT1B, CPT2, DGAT1, DGAT2, LIPA, LIPC, LIPE, LIPF, LIPG, LPL, MGLL, MOGAT1, MOGAT2, MOGAT3,
MTTP, P4HB, PLB1, PNLIP, PNLIPRP1, PNLIPRP2, PNPLA3, PNPLA4, SLC27A1

Set: TG(22:1(13Z)/22:6(4Z,7Z,10Z,13Z,16Z,19Z)/22:1(13Z))
Link: http://www.hmdb.ca/metabolites/HMDB51884
